# Decreased Noradrenaline Level MP:0012574

Organism: Mus musculus
Source: Enrichr library MGI Mammalian Phenotype Level 4 2024
Set type: genes associated with a phenotype
Resource: http://www.informatics.jax.org/

Genes (18):
- Atp7a (ATPase, copper transporting, alpha polypeptide)
- Celf6 (CUGBP, Elav-like family member 6)
- Chga (chromogranin A)
- Cyp11a1 (cytochrome P450, family 11, subfamily a, polypeptide 1)
- Erbb3 (erb-b2 receptor tyrosine kinase 3)
- Gch1 (GTP cyclohydrolase 1)
- Hint2 (histidine triad nucleotide binding protein 2)
- Ly6e (lymphocyte antigen 6 family member E)
- Mecp2 (methyl CpG binding protein 2)
- Nr3c1 (nuclear receptor subfamily 3, group C, member 1)
- Nr4a2 (nuclear receptor subfamily 4, group A, member 2)
- Pah (phenylalanine hydroxylase)
- Prkn (parkin RBR E3 ubiquitin protein ligase)
- Pts (6-pyruvoyl-tetrahydropterin synthase)
- Rnf180 (ring finger protein 180)
- Rtl4 (retrotransposon Gag like 4)
- Spr (sepiapterin reductase)
- Th (tyrosine hydroxylase)
